Organism: Homo sapiens
Source: Probes & Drugs

Targets (15):
- ALDH1A1 (aldehyde dehydrogenase 1 family member A1): biochemical pActivity 4.4
- AMPC: biochemical pActivity 4.85
- FFP: biochemical pActivity 4.15
- HIF1A (hypoxia inducible factor 1 subunit alpha): biochemical pActivity 5.6
- HPGD (15-hydroxyprostaglandin dehydrogenase): biochemical pActivity 4.65
- KMT2A (lysine methyltransferase 2A): biochemical pActivity 4.4
- LMNA (lamin A/C): biochemical pActivity 8.1
- MEN1 (menin 1): biochemical pActivity 4.4
- NR4A1 (nuclear receptor subfamily 4 group A member 1): biochemical pActivity 5.69
- POLB (DNA polymerase beta): biochemical pActivity 5.5
- PTPN11 (protein tyrosine phosphatase non-receptor type 11): biochemical pActivity 6.45
- PTPN7 (protein tyrosine phosphatase non-receptor type 7): biochemical pActivity 4.86
- RORC (RAR related orphan receptor C): biochemical pActivity 5.0
- TGR: biochemical pActivity 4.4
- TRPA1 (transient receptor potential cation channel subfamily A member 1): activator; biochemical pActivity 4.62

Compound: PROSTAGLANDIN A2
